Organism: Rattus norvegicus
Source: Rat Genome Database disease ontology annotations
Evidence codes: ISO sequence orthology

Genes annotated directly (1):
- Phox2a (paired-like homeobox 2a): ISO from CTD; ISO from OMIM; ISO from ClinVar PMID:25741868

Disease: congenital fibrosis of the extraocular muscles 2
A congenital fibrosis of the extraocular muscles that is characterized by bilateral ptosis and restrictive ophthalmoplegia with the globes fixed in extreme abduction (exotropia) and that has material basis in homozygous mutation in the ARIX gene on chromosome 11q13.
Identifier: DOID:0081016
Synonyms: CFEOM2; congenital fibrosis of extraocular muscles 2; FEOM2 LOCUS
Parent terms: is a autosomal recessive disease; is a ptosis; is a congenital fibrosis of the extraocular muscles; is a Hereditary Eye Diseases
